# Recurrent mycobacterial infections

Organism: Homo sapiens
Source: DisGeNET, all sources
Class: Finding

Score 0.1 to 0.3 (9):
CYBB, IFNGR1, IFNGR2, IL12RB1, STAT1, TYK2, ZAP70, ISG15, DCLRE1C

UMLS: C4023438
